GO term: U2AF complex
Species: Caenorhabditis elegans
Database: Gene Ontology annotations
Description: A heterodimeric protein complex consisting of conserved large and small U2AF subunits that contributes to spliceosomal RNA splicing by binding to consensus sequences at the 3' splice site. U2AF is required to stabilize the association of the U2 snRNP with the branch point.
Identifier: GO:0089701
Synonyms: U2 accessory factor; U2AF
Parent terms: is a nuclear protein-containing complex
Aspect: cellular component
Evidence codes: IBA biological aspect of ancestor; IEA electronic annotation

Genes annotated directly (2):
- uaf-2 (RNA-binding protein;Splicing factor U2AF 35 kDa subunit): part of, IEA; IBA
- uaf-1 (Splicing factor U2AF 65 kDa subunit): part of, IBA
